PI3K/AKT/MTOR Signaling Activation in Cancer
Homo sapiens, Enrichr library Elsevier Pathway Collection

Set type: genes taking part in a curated pathway
Resource: http://www.transgene.ru/disease-pathways/

Genes (17):
FOXO1 AKT3 PTEN CTNNB1 CASP9 MDM2 AKT1 AKT2 MTOR PIK3CA BAD TP53 BAX PDPK1 PIK3R1 FOXO3 GSK3B
